G1/S DNA Damage Checkpoints R-HSA-69615
Homo sapiens, Enrichr library Reactome 2022

Set type: genes taking part in a curated pathway
Resource: https://reactome.org/download-data

Genes (67):
PSME1, CHEK2, PSMB3, PSMD6, PSMD8, PSMA8, CCNA1, PSMA4, RPS27A, CDKN1B, CDKN2A, PSMA1, PSMB4, PSMC3, PSMB7, PSMD14, MDM2, PSMC4, PSMB1, PSME4, PSMB6, PSMC5, CCNE1, PSMD11, PSMB5,
PSMD2, CDKN1A, PSMD12, PSMB2, PSMD13, PSMA3, ATM, PSMD3, PSMD5, PSME3, CCNA2, PSMA2, UBB, PCBP4, SEM1, PSMD10, PSMC6, PSMB10, PSMB11, CHEK1, MDM4, PSMC2, PSMA7, PSMA5, CDK2,
PSMB9, PHF20, ZNF385A, PSMD9, UBA52, CDC25A, PSMD4, PSMC1, CCNE2, PSMB8, PSMD7, TP53, UBC, PSME2, CARD16, PSMF1, PSMA6
